HPO Gene-Disease Associations
Organism: Homo sapiens
Source: Harmonizome
Phenotype-causing gene mutations of human phenotypes from disease knowledgebases

ANO6 (factor x activation deficiency; Reduced ability to transform factor X into its activated form factor Xa. (Human Phenotype Ontology, HP_0008354))
PIEZO1 (increased red cell hemolysis by shear stress)
ATR, EIF2AK3, ERCC6, ERCC8, PCNT, TRPS1 (ivory epiphyses; Sclerosis of the epiphyses, leading to an increased degree of radiopacity (white or ivory appearance) in X-rays. (Human Phenotype Ontology, HP_0010583))
ZMPSTE24 (decreased adipose tissue around neck; Reduced amount of adipose tissue in the region of the neck. (Human Phenotype Ontology, HP_0005995))
GNAS, PDE11A, PRKAR1A (increased circulating cortisol level; Abnormally increased concentration of cortisol in the blood. (Human Phenotype Ontology, HP_0003118))
BRAF (multiple plantar creases)
IKBKG (retinal vascular proliferation)
HOXD13, MYCN, RBBP8, TBX15 (4-5 toe syndactyly; Syndactyly with fusion of toes four and five. (Human Phenotype Ontology, HP_0004692))
ATXN3, DYSF, MYOT, SACS (decreased/absent ankle reflexes)
ABCB4, ATP8B1 (abnormal liver function tests during pregnancy)
TRAPPC2 (hump-shaped mound of bone in central and posterior portions of vertebral endplate)
EFNB1 (unilateral breast hypoplasia; Underdevelopment of the breast on one side only. (Human Phenotype Ontology, HP_0012813))
BEST1 (retinal arteriolar occlusion; Blockage of retinal arteriole, generally associated with interruption of blood flow and oxygen delivery to affected regions of the retina. (Human Phenotype Ontology, HP_0007985))
B3GALT6, CNTN1, TP63 (oval face; A face with a rounded and slightly elongated outline. (Human Phenotype Ontology, HP_0000300))
LMNA, ZMPSTE24 (increased anterioposterior diameter of thorax)
ATM (defective b cell differentiation)
CFI (decreased serum complement factor b)
GDAP1, PRX, SH3TC2 (basal lamina 'onion bulb' formation; A type of onion bulb formation prominently affecting the area of the basal lamina. (Human Phenotype Ontology, HP_0003400))
COL4A1 (retinal vascular tortuosity; The presence of an increased number of twists and turns of the retinal blood vessels. (Human Phenotype Ontology, HP_0012841))
POLR1C, SF3B4, TCOF1 (lower eyelid coloboma; A short discontinuity of the margin of the lower eyelid. (Human Phenotype Ontology, HP_0000652))
TREX1 (central nervous system degeneration)
THRA, THRB (thyroid hormone receptor defect)
KIF21A, PHOX2A, TUBB2B, TUBB3 (abnormality of the extraocular muscles; An abnormality of an extraocular muscle. (Human Phenotype Ontology, HP_0008049))
POLG (sensory ataxic neuropathy)
DYM (iliac crest serration; Irregularities of the iliac crest that produce the appearance of a lace border around it. (Human Phenotype Ontology, HP_0008786))
EXT1, EXT2 (madelung-like forearm deformities)
KIT, SNAI2 (absent pigmentation of the ventral chest; Lack of skin pigmentation (coloring) of the anterior chest. (Human Phenotype Ontology, HP_0007542))
WNT7A (pilonidal sinus; A sinus in the coccygeal region (the region of the intergluteal cleft). A pilonidal sinus often contains hair and skin debris. (Human Phenotype Ontology, HP_0010769))
LIPA (adrenal calcification; Calcification within the adrenal glands. (Human Phenotype Ontology, HP_0010512))
AKT1 (hypertrophy of skin of soles)
